# rno-miR-876

Organism: Rattus norvegicus
Source: miRDB v6.0
Method: targets predicted by MirTarget, scored from 50 to 100; a score above 80 is most likely real

Predicted targets, score 80 to 90 (39):
Adamts4 Apobec3 Arfip1 Arid5a Axin2 Bicd2 Bmper C11h22orf39 C1qtnf2 Chat Chm Cstf2 Dnase2b Fam3c Farp1 Faxc Galr1 Gtf2i Klhl4 Lipa Nap1l5 Nolc1 Pcnx1 Ptn Qdpr
Ranbp1 Rev3l Rimbp2 Scpep1 Slc6a18 Sntg2 Tbl1x Tesk2 Tollip Ube2a Ugt8 Wdr6 Zdhhc24 Zfp74

Predicted targets, score 90 to 100 (15):
- Cobl (cordon-bleu WH2 repeat protein)
- Dclre1a (DNA cross-link repair 1A)
- Efhc2 (EF-hand domain containing 2)
- Grin2c (glutamate ionotropic receptor NMDA type subunit 2C)
- Hs6st2 (heparan sulfate 6-O-sulfotransferase 2)
- Katnbl1 (katanin regulatory subunit B1 like 1)
- Mfap1a (microfibrillar-associated protein 1A)
- Mrpl17 (mitochondrial ribosomal protein L17)
- Nr1i3 (nuclear receptor subfamily 1, group I, member 3)
- Ptpn21 (protein tyrosine phosphatase, non-receptor type 21)
- RGD1309362 (similar to interferon-inducible GTPase)
- Sephs1 (selenophosphate synthetase 1)
- Slc17a6 (solute carrier family 17 member 6)
- Tfap2a (transcription factor AP-2 alpha)
- Zbtb44 (zinc finger and BTB domain containing 44)

Transcript models since retired from RefSeq, score 80 or more (1):
NM_139263
